Organism: Saccharomyces cerevisiae S288C
Source: Saccharomyces Genome Database phenotype annotations

Genes whose perturbation gives this phenotype (1):
- STE2 (alpha-factor pheromone receptor STE2): reduction of function, classical genetics, mutation overexpressed in ste2 null mutant background PMID:17369365

Phenotype: shmoo formation: normal
An alteration of morphology such that the cell has a mating projection, formed in response to mating pheromone by cells of Saccharomyces and other fungi with similar life cycles. Named after the Al Capp cartoon character, whose shape it resembles.
